# ascites

Organism: Homo sapiens
Source: Harmonizome dataset TISSUES Experimental Tissue Protein Expression Evidence Scores
Set type: tissue
Association: protein-tissue associations by integrating evidence from experimental studies
Measurement: association by data aggregation

Accumulation of serous fluid in the spaces between tissues and organs in the cavity of the abdomen. (BRENDA Tissue and Enzyme Source Ontology, BTO_0000091)

Genes (203):
TMSB4X, TUBA1B, RPL10, EEF1A1, RFPL4A, B2M, HSP90AB1, TUBB, FTH1, RACK1, GRN, GAPDH, LDHA, GADD45B, RPL4, WNT7B, EEF1G, ANXA2, LLGL1, ANXA8L1, JUN, RPS2, UBC, PKM, ACTB,
HSPA8, HSP90AA1, SEC61A1, ENO1, PCK1, RPL23A, QSOX1, ATF4, IARS1, CCT3, SLC3A2, NXF1, ANXA1, RBMX, EIF3L, GSTP1, SURF4, FAM182B, RPS3A, UBB, HMGA1, RPL13A, RPL13, GMPR, PCK2,
PPP1R16A, TEDC1, PACSIN2, RPS4X, RPS6, RPS3, RPS8, RPSA, MELTF, TPT1, RPL17, MIR1244-1, CD44, ESRRA, RPLP1, MUC5B, SLC25A3, PRMT5, ACTG1, CFL1, ALDOA, EIF4A1, TLE1, CLDN4, PARK7,
ARF1, RPL10A, DDIT4, SLC25A39, KRT8, LMNA, ATP5F1A, RPL8, PHGDH, RPS20, PGK1, PLOD3, OAZ1, STIP1, FTL, RPL3, RPL9, KARS1, CALM2, HSPB1, PPIA, HSPD1, KPNA2, KRT18, NHERF2,
TUBA1C, SH3GLB2, RPL5, C1QL3, RPL11, ALDH3A1, SSBP4, PGC, ANAPC5, NCOA1, TUFM, STRAP, ARHGDIA, MICAL3, RPS14, RPL7A, YARS1, HNRNPA1, FBN1, CHCHD6, YWHAE, TAF8, HLA-B, SLC25A6, SLC25A5,
RPS7, ELAC2, XRCC6, GHITM, RPL12, RPL27, GGA1, APLP2, EZR, HSPA9, ARMC7, GSN, PABPC1, ID1, NDUFV1, CYP2S1, NFKBIA, WDR13, ACTR3B, LGMN, COPE, SERF2, PUF60, LSR, PRDX1,
PNP, SNRNP70, IDH3B, NET1, P4HB, CTNNA1, MAT2A, RAC1, MID1IP1, EIF1, TBL3, CLIC1, HMGB1, AGR2, NOP56, SHMT2, KRT19, ATP5F1B, NONO, EIF3D, UNC93B1, CIB1, AGPAT2, MBOAT7, S100A4,
S100A6, PLK1, TMBIM6, PHB2, MCM7, SQSTM1, FCGBP, OR10A5, TM4SF1, RPS24, ARPC1A, TP53I11, MRPL41, HNRNPF, GARS1, AKR1C1, PLK2, NQO1, EIF4G1, RPL6, GPI, YBX1, BSG, RBM6, MAFK,
CCT7, ASPH, MED20
